Phenotype: decreased vacuolar glutamine level
Species: Schizosaccharomyces pombe
Database: PomBase single-locus phenotype annotations
Description: A cell phenotype observed in the vegetative growth phase of the life cycle in which the amount of L-glutamine measured in the vacuole is lower than normal.
Identifier: FYPO:0001732
Synonyms: decreased level of glutamine in vacuole; decreased vacuolar glutamine level during vegetative growth; decreased vacuolar L-glutamine level; reduced level of glutamine in vacuole; reduced vacuolar glutamine level
Parent terms: is a decreased level of substance in vacuole; is a decreased cellular glutamine level

Genes whose perturbation gives this phenotype (1):
- vma1 (V-type ATPase V1 domain-containing subunit A): vma1delta (deletion, Substance quantification) PMID:19734666
